# synaptic vesicle clustering (GO:0097091)

Organism: Mus musculus
Source: miEAA, GO Annotations indirect mature

microRNAs (60):
- mmu-miR-340-5p
- mmu-miR-434-3p
- mmu-miR-101b-3p
- mmu-miR-1b-5p
- mmu-miR-362-3p
- mmu-miR-466l-3p
- mmu-miR-669b-5p
- mmu-miR-31-5p
- mmu-miR-680
- mmu-miR-1930-5p
- mmu-miR-467g
- mmu-miR-466p-3p
- mmu-miR-200a-3p
- mmu-miR-466c-3p
- mmu-miR-466a-3p
- mmu-miR-1192
- mmu-miR-466b-3p
- mmu-miR-758-3p
- mmu-miR-592-5p
- mmu-miR-466f-3p
- mmu-miR-495-3p
- mmu-miR-297c-5p
- mmu-miR-17-5p
- mmu-miR-342-3p
- mmu-miR-136-5p
- mmu-miR-669n
- mmu-miR-466i-5p
- mmu-miR-466h-3p
- mmu-miR-329-3p
- mmu-miR-466e-3p
- mmu-miR-5119
- mmu-miR-344f-5p
- mmu-miR-101a-3p
- mmu-miR-466m-3p
- mmu-miR-181a-5p
- mmu-miR-466l-5p
- mmu-miR-466i-3p
- mmu-miR-30e-5p
- mmu-miR-377-3p
- mmu-miR-15a-5p
- mmu-miR-297a-5p
- mmu-miR-466k
- mmu-miR-466d-5p
- mmu-miR-335-3p
- mmu-miR-129-5p
- mmu-miR-223-3p
- mmu-miR-9-5p
- mmu-miR-144-3p
- mmu-miR-3572-3p
- mmu-miR-218-5p
- mmu-miR-185-5p
- mmu-miR-690
- mmu-miR-297b-3p
- mmu-let-7b-5p
- mmu-miR-203-5p
- mmu-miR-466d-3p
- mmu-miR-466o-3p
- mmu-miR-297b-5p
- mmu-miR-24-3p
- mmu-miR-324-3p
